rhag
Homo sapiens, Harmonizome dataset GeneRIF Biological Term Annotations

Rh-associated glycoprotein. The protein encoded by this gene is erythrocyte-specific and is thought to be part of a membrane channel that transports ammonium and carbon dioxide across the blood cell membrane. The encoded protein appears to interact with Rh blood group antigens and Rh30 polypeptides. Defects in this gene are a cause of regulator type Rh-null hemolytic anemia (RHN), or Rh-deficiency syndrome.[provided by RefSeq, Mar 2009] (NCBI Entrez Gene Database, 6005)

Set type: biological term
Association: gene-biological term associations from literature-supported statements describing functions of genes
Measurement: association by literature curation

Genes (7):
GYPB RHD RHOD RHAG RHCG ICAM4 RHBG
